Organism: Mus musculus
Source: Gene Ontology annotations
Aspect: cellular component
Evidence codes: IBA biological aspect of ancestor; IDA direct assay; IEA electronic annotation; IMP mutant phenotype; ISO sequence orthology; ISS sequence or structural similarity

Genes annotated directly (8):
- Casp1 (caspase 1): part of, ISS; IBA; ISO
- Ddx3x (DEAD box helicase 3, X-linked): part of, IDA PMID:31511697
- Dhx33 (DEAH-box helicase 33): part of, ISS; IEA; ISO
- Gsdmd (gasdermin D): part of, IDA PMID:26611636; IBA
- Nlrp1a (NLR family, pyrin domain containing 1A): part of, IBA
- Nlrp1b (NLR family, pyrin domain containing 1B): part of, IBA
- Nlrp3 (NLR family, pyrin domain containing 3): part of, IMP PMID:27374331; IDA PMID:40419769; ISS; IBA; 2 more
- Pycard (PYD and CARD domain containing): part of, ISS; IBA; IEA; ISO

GO term: NLRP3 inflammasome complex
An inflammasome complex that consists of three components, NLRP3 (NALP3), PYCARD and caspase-1. It is activated upon exposure to whole pathogens, as well as a number of structurally diverse pathogen- and danger-associated molecular patterns (PAMPs and DAMPs) and environmental irritants. Whole pathogens demonstrated to activate the NLRP3 inflammasome complex include the fungi Candida albicans and Saccharomyces cerevisiae, bacteria that produce pore-forming toxins, including Listeria monocytogenes and Staphylococcus aureus, and viruses such as Sendai virus, adenovirus, and influenza virus.
Identifier: GO:0072559
Synonyms: NALP3 inflammasome complex
Parent terms: is a canonical inflammasome complex
